# miR-1224-5p

Organism: Mus musculus
Source: TargetScan Mouse
Method: predicted from conserved seed matches in 3' UTRs; 8mer sites are usually the strongest, then 7mer-m8 and 7mer-A1

Predicted targets whose best site is 7mer-1a (25):
A930016O22Rik, Best3, Enah, Eya4, F10, Insr, Ipo5, Kctd1, Nrk, Prc1, Psmd1, Ptp4a2, Rgs4, Rmc1, Rtl5, Rtn4rl1, S1pr1, Senp2, Slirp, Top1, Ttk, Usp3, Xpo1, Ybx3, Zdhhc6

Predicted targets whose best site is 7mer-m8 (72):
4930523C07Rik, Abhd13, Adam10, Ago3, Alpk3, Ap5m1, Bcl6, Carinh, Cbx3, Cdk12, Cdk6, Celf2, Chic1, Chp1, Cplx2, Cpne1, Creb1, Cttnbp2nl, Dcun1d4, Des, Dgkk, Dhx35, Dtna, Dyrk1a, Eme2,
Fign, Gabarapl2, Gm10113, Gpr137c, H3f3b, Hcn3, Hemk2, Hgf, Hnrnpu, Htra3, Igf2r, Itgb3, Kcnc4, Kcnk3, Klf3, Kpna1, Myo18a, Nfib, Nop9, Nova1, Nrp1, Nsmf, Nufip2, Pkd1, Plxna1,
Ppp2r5a, Prdm11, Prickle2, Prpf4b, Ptprf, Rai1, Rims4, Rnf146, Rnf225, Slc49a4, Slc9a5, Slco2b1, Snx33, Tfip11, Thrb, Tln1, Tmem86a, Tomt, Tsr2, Unc5d, Ush1g, Zbtb47

Predicted targets whose best site is 8mer (48):
- Gm20604 (predicted gene 20604)
- Slc25a35 (solute carrier family 25, member 35)
- Ttc14 (tetratricopeptide repeat domain 14)
- Padi2 (peptidyl arginine deiminase, type II)
- Cntnap5a (contactin associated protein-like 5A)
- Itsn1 (intersectin 1 (SH3 domain protein 1A))
- Ces4a (carboxylesterase 4A)
- Rbfox2 (RNA binding protein, fox-1 homolog (C. elegans) 2)
- Rab2a (RAB2A, member RAS oncogene family)
- Copb1 (coatomer protein complex, subunit beta 1)
- Rbm15 (RNA binding motif protein 15)
- Cep15 (centrosomal protein 15)
- Sp1 (trans-acting transcription factor 1)
- Drp2 (dystrophin related protein 2)
- Paqr9 (progestin and adipoQ receptor family member IX)
- Slc16a3 (solute carrier family 16 (monocarboxylic acid transporters), member 3)
- Glud1 (glutamate dehydrogenase 1)
- Sestd1 (SEC14 and spectrin domains 1)
- Fndc3b (fibronectin type III domain containing 3B)
- Paqr4 (progestin and adipoQ receptor family member IV)
- Irag1 (inositol 1,4,5-triphosphate receptor associated 1)
- Asb15 (ankyrin repeat and SOCS box-containing 15)
- B3glct (beta-3-glucosyltransferase)
- Nckap5 (NCK-associated protein 5)
- Srgap3 (SLIT-ROBO Rho GTPase activating protein 3)
- Thsd7a (thrombospondin, type I, domain containing 7A)
- Ppp1r9b (protein phosphatase 1, regulatory subunit 9B)
- Lbp (lipopolysaccharide binding protein)
- Syt14 (synaptotagmin XIV)
- Metap1 (methionyl aminopeptidase 1)
- Cldn19 (claudin 19)
- Mlec (malectin)
- Pigv (phosphatidylinositol glycan anchor biosynthesis, class V)
- Runx1t1 (RUNX1 translocation partner 1)
- Rfxank (regulatory factor X-associated ankyrin-containing protein)
- Foxp3 (forkhead box P3)
- Iars1 (isoleucyl-tRNA synthetase 1)
- Amotl1 (angiomotin-like 1)
- Dph2 (DPH2 homolog)
- Qtman (queuosine-tRNA mannosyltransferase)
- Med20 (mediator complex subunit 20)
- Mfap3 (microfibrillar-associated protein 3)
- 5330417H12Rik (RIKEN cDNA 5330417H12 gene)
- Prpf40a (pre-mRNA processing factor 40A)
- Hrh1 (histamine receptor H1)
- Fbxo7 (F-box protein 7)
- Syne3 (spectrin repeat containing, nuclear envelope family member 3)
- Slc39a5 (solute carrier family 39 (metal ion transporter), member 5)
